# Golgi stack

Organism: Bos taurus
Source: Gene Ontology annotations
Aspect: cellular component
Evidence codes: IBA biological aspect of ancestor; IEA electronic annotation; IMP mutant phenotype; ISS sequence or structural similarity

The set of thin, flattened membrane-bounded compartments, called cisternae, that form the central portion of the Golgi complex. The stack usually comprises cis, medial, and trans cisternae; the cis- and trans-Golgi networks are not considered part of the stack.

Genes annotated directly (9):
- USO1 (USO1 vesicle transport factor): is active in, IBA
- VRK1 (VRK serine/threonine kinase 1): located in, ISS
- MGAT4A (alpha-1,3-mannosyl-glycoprotein 4-beta-N-acetylglucosaminyltransferase A): is active in, IBA
- MARCHF4 (membrane associated ring-CH-type finger 4): is active in, IBA | located in, IEA
- GOLGA7 (golgin A7): is active in, IBA | located in, ISS; IEA
- MARCHF9 (membrane associated ring-CH-type finger 9): is active in, IBA | located in, IEA
- NSF (N-ethylmaleimide sensitive factor, vesicle fusing ATPase): is active in, IBA
- PRPH2 (peripherin 2): colocalizes with, IMP PMID:28325841
- MGAT4D (MGAT4 family member D): is active in, IBA | located in, IEA

Genes annotated directly: located in, IEA (16):
AKAP9, ARAP1, BET1L, DNMBP, GALNT2, LPCAT2, MGAT2, NSFL1C, RAB34, RASIP1, SULF1, SULF2, TMBIM4, TRAPPC4, VCPIP1, ZFYVE1

Further genes annotated to more specific terms (72):
- CHPF2 (chondroitin polymerizing factor 2)
- HACE1 (HECT domain and ankyrin repeat containing E3 ubiquitin protein ligase 1)
- SAR1B (secretion associated Ras related GTPase 1B)
- NAGPA (N-acetylglucosamine-1-phosphodiester alpha-N-acetylglucosaminidase)
- B4GALT2 (beta-1,4-galactosyltransferase 2)
- RAB30 (RAB30, member RAS oncogene family)
- GOLGA5 (golgin A5)
- B4GALT4 (beta-1,4-galactosyltransferase 4)
- INPP5E (inositol polyphosphate-5-phosphatase E)
- YIPF6 (Yip1 domain family member 6)
- ABCA2 (ATP binding cassette subfamily A member 2)
- GOLT1A (golgi transport 1A)
- SAR1A (secretion associated Ras related GTPase 1A)
- SORL1 (sortilin related receptor 1)
- UXS1 (UDP-glucuronate decarboxylase 1)
- LOC617301 (UDP-glucuronic acid decarboxylase 1-like)
- FUT4 (fucosyltransferase 4)
- RAB21 (RAB21, member RAS oncogene family)
- CHSY3 (chondroitin sulfate synthase 3)
- B4GALNT3 (beta-1,4-N-acetyl-galactosaminyltransferase 3)
- B4GALT6 (beta-1,4-galactosyltransferase 6)
- ST6GAL2 (ST6 beta-galactoside alpha-2,6-sialyltransferase 2)
- F6QK68
- B4GALT1 (beta-1,4-galactosyltransferase 1)
- TMEM115 (transmembrane protein 115)
- GPHR (G protein-coupled receptor 89A)
- FUT9 (fucosyltransferase 9)
- GALNT1 (polypeptide N-acetylgalactosaminyltransferase 1)
- CSGALNACT2 (chondroitin sulfate N-acetylgalactosaminyltransferase 2)
- LYSET (lysosomal enzyme trafficking factor)
- SLC30A5 (solute carrier family 30 member 5)
- FUT8 (fucosyltransferase 8)
- SLC30A7 (solute carrier family 30 member 7)
- ATP2C1 (ATPase secretory pathway Ca2+ transporting 1)
- CSGALNACT1 (chondroitin sulfate N-acetylgalactosaminyltransferase 1)
- CHSY1 (chondroitin sulfate synthase 1)
- ATL1 (atlastin GTPase 1)
- GCNT1 (glucosaminyl (N-acetyl) transferase 1)
- GAL3ST3 (galactose-3-O-sulfotransferase 3)
- B4GALT5 (beta-1,4-galactosyltransferase 5)
- FUT2 (fucosyltransferase 2)
- NSG2 (neuronal vesicle trafficking associated 2)
- GOSR1 (golgi SNAP receptor complex member 1)
- GGTA1 (glycoprotein alpha-galactosyltransferase 1)
- RAB43 (RAB43, member RAS oncogene family)
- ST3GAL1 (ST3 beta-galactoside alpha-2,3-sialyltransferase 1)
- RAB26 (RAB26, member RAS oncogene family)
- GOLGA2 (golgin A2)
- LLGL1 (LLGL scribble cell polarity complex component 1)
- ST3GAL4 (ST3 beta-galactoside alpha-2,3-sialyltransferase 4)
- B3GALT6 (beta-1,3-galactosyltransferase 6)
- FUT6 (fucosyltransferase 6)
- YIPF1 (Yip1 domain family member 1)
- NECAB3 (N-terminal EF-hand calcium binding protein 3)
- CHPF (chondroitin polymerizing factor)
- PSENEN (presenilin enhancer, gamma-secretase subunit)
- B4GALNT4 (beta-1,4-N-acetyl-galactosaminyltransferase 4)
- SMPD3 (sphingomyelin phosphodiesterase 3)
- ST6GAL1 (ST6 beta-galactoside alpha-2,6-sialyltransferase 1)
- FUT1 (fucosyltransferase 1)
- HID1 (HID1 domain containing)
- GALNT13 (polypeptide N-acetylgalactosaminyltransferase 13)
- TMEM87A (transmembrane protein 87A)
- SORT1 (sortilin 1)
- B4GALT3 (beta-1,4-galactosyltransferase 3)
- SCFD1 (sec1 family domain containing 1)
- GOLPH3L (golgi phosphoprotein 3 like)
- FUT2B (fucosyltransferase 2B)
- GAL3ST4 (galactose-3-O-sulfotransferase 4)
- ST3GAL3 (ST3 beta-galactoside alpha-2,3-sialyltransferase 3)
- NSG1 (neuronal vesicle trafficking associated 1)
- STX16 (syntaxin 16)

Identifier: GO:0005795
Synonyms: Golgi cisternae
Parent terms: is a Golgi apparatus subcompartment
Child terms with annotated genes: Golgi cisterna (74)
